GO term: negative regulation of multicellular organismal process
Species: Bos taurus
Database: Gene Ontology annotations
Description: Any process that stops, prevents, or reduces the frequency, rate or extent of an organismal process, the processes pertinent to the function of an organism above the cellular level; includes the integrated processes of tissues and organs.
Identifier: GO:0051241
Synonyms: down regulation of multicellular organismal process; down-regulation of multicellular organismal process; downregulation of multicellular organismal process
Parent terms: is a negative regulation of biological process; is a regulation of multicellular organismal process
Regulates: negatively regulates multicellular organismal process
Child terms with annotated genes: negative regulation of cytokine production (131); negative regulation of glomerular filtration (1); negative regulation of Wnt signaling pathway involved in heart development (1); negative regulation of epithelial cell migration (6); negative regulation of epithelial to mesenchymal transition (23); negative regulation of very-low-density lipoprotein particle remodeling (4); negative regulation of lipoprotein particle clearance (5); negative regulation of muscle hypertrophy (9); negative regulation of muscle adaptation (3); negative regulation of ossification (22); negative regulation of nervous system process (4); negative regulation of gonadotropin secretion (3); negative regulation of mammary gland epithelial cell proliferation (1); negative regulation of tissue remodeling (10); negative regulation of plasma lipoprotein oxidation (1); negative regulation of renal sodium excretion (1); negative regulation of multicellular organism growth (2); negative regulation of keratinocyte differentiation (3); negative regulation of vasoconstriction (6); negative regulation of muscle contraction (8); negative regulation of photoreceptor cell differentiation (1); negative regulation of organ growth (5); negative regulation of behavior (2); negative regulation of muscle organ development (4); negative regulation of coagulation (32); negative regulation of cell activation (93); negative regulation of hair follicle development (1); negative regulation of nervous system development (37); negative regulation of respiratory burst involved in inflammatory response (1); negative regulation of digestive system process (8); negative regulation of epithelial cell proliferation involved in prostate gland development (1); negative regulation of cartilage development (9); negative regulation of mesenchymal cell proliferation involved in ureter development (1); negative regulation of kidney development (3); negative regulation of branching involved in ureteric bud morphogenesis (1); negative regulation of cold-induced thermogenesis (24); negative regulation of amyloid-beta clearance (3); negative regulation of relaxation of muscle (4); negative regulation of trophoblast cell migration (4); negative regulation of vasculature development (55); negative regulation of stem cell population maintenance (1); negative regulation of lens fiber cell differentiation (5); negative regulation of bone development (1); negative regulation of lactation (4); negative regulation of blood circulation (6); negative regulation of hemopoiesis (43); negative regulation of adipose tissue development (2); negative regulation of cardiocyte differentiation (6); negative regulation of gonad development (3); negative regulation of determination of dorsal identity (1); negative regulation of ureter smooth muscle cell differentiation (1); negative regulation of mesenchymal cell proliferation involved in lung development (1); negative regulation of steroid hormone secretion (3)
Aspect: biological process
Further genes annotated only to more specific terms: 467
Evidence codes: IEA electronic annotation

Genes annotated directly: involved in, IEA (22):
- IFNB2
- INHA (inhibin subunit alpha)
- CARTPT (CART prepropeptide)
- TF (transferrin)
- IFNB1 (interferon, beta 1, fibroblast)
- LTF (lactotransferrin)
- PTEN (phosphatase and tensin homolog)
- ARG2 (arginase 2)
- ZFPM1 (zinc finger protein, FOG family member 1)
- A0A3Q1LPD3
- LOC112441471 (interferon beta)
- OVOL2 (ovo like zinc finger 2)
- BMP4 (bone morphogenetic protein 4)
- LOC784525 (interferon beta-2)
- KNG1 (kininogen 1)
- LOC525550 (interferon beta-2)
- CIDEA (cell death inducing DFFA like effector a)
- IFNB3 (interferon, beta 3)
- WDR62 (WD repeat domain 62)
- KAT8 (lysine acetyltransferase 8)
- LOC112447878 (interferon beta-3)
- ITCH (itchy E3 ubiquitin protein ligase)
